Organism: Drosophila melanogaster
Source: Alliance of Genome Resources curated wild-type expression

Genes expressed here (2):
- ct (cut): (third instar larval stage, immunohistochemistry) PMID:21483663
- en (engrailed): (P-stage, in situ reporter) PMID:1353439; (adult stage, in situ reporter) PMID:1353439

Structure: wing posterior compartment
Parts of the wing which develop from the posterior compartment of the wing disc.
Identifier: FBbt:00111627
Parent terms: is a compartment; part of wing
